Organism: Homo sapiens
Source: miEAA, miRPathDB GO Biological process mature

microRNAs (1):
- hsa-miR-33a-5p

microRNA set: positive regulation of B cell receptor signaling pathway
